Organism: Homo sapiens
Source: Harmonizome dataset GO Biological Process Annotations 2015
Set type: biological process

Genes (1112):
SCARB1, TIMM9, ZFAND2B, SLC9A8, HTR3C, OSTM1, AQP8, SLC6A20, GRIK2, COX4I2, ATP5PF, SLC2A8, CACNG6, ADCY3, KCNK12, CHRNE, KCNK6, SLC39A5, ATP5MC2, GJA8, CACNG1, PLP2, SLC8A1, SLC25A22, CLIC2,
RARG, SLC16A6, CALHM1, ITPR3, SCN3B, SLC37A1, SLC7A3, ATP6V1G2, SLC17A1, SLC25A12, SLC17A6, EMB, RARA, RYR3, SLC5A5, CACNA1D, PRKACB, LASP1, TUBB2A, MT-ATP6, KCNMA1, ATP1B1, GRIN3B, KCNQ2, TRPC4AP,
SLC44A2, GRIK3, LCN12, ASIC4, RANBP2, PANX1, RYR2, SCN7A, SLC43A3, SLCO2B1, GABRA3, SLC25A29, SLC7A9, SLC27A5, ATP7A, SLC10A6, TRPV4, ATP6V1C1, SLC25A16, ATP6V0E2, SLC44A4, ATP6V1D, SLC16A7, GRID1, AQP10,
ATP1B2, LRRC8A, TTYH2, SLC25A33, SLC18B1, CHRNB2, TUBB3, NUP43, CYB561, CHRNA6, KCNJ12, ATP6V0A2, UQCR11, KCNC4, CLCN3, TAP2, KCNAB3, SLC2A6, STEAP3, SLC29A3, KCNH2, SLC22A23, SLC10A3, MT-CO3, MCU,
KCNJ6, KCNE1, SLC9B1, CHCHD4, MCL1, SLC75A1, RAE1, SCN4A, SLC7A6, ANO6, G6PC3, SCN2A, SLC43A2, SLC5A2, NUP153, JPH3, SLC35C1, SLC25A41, SLC23A2, SLC7A2, SPNS1, P2RY12, KCNJ9, SFXN3, LDLR,
CLIC6, ATP2A1, TOMM70, SLC7A10, CCT8L2, ADAMTS8, MFSD6, KCNK15, CD36, KCNK17, SLC7A1, ATP2A3, SLC25A13, TMEM38A, ATP6V0A1, PEX1, TOMM20, ATP5F1B, PEX7, ATP5MGL, NCS1, CACNB3, AQP9, P2RX2, SLC28A1,
C2CD5, CACNA1F, ATP4A, SLC6A6, SLC4A4, SCN8A, SLC22A6, SMDT1, AQP2, KCNK10, BAX, ABCB6, SLC5A4, HCN1, MYO5B, ATP7B, SLC38A10, MCOLN1, SLC25A20, PRKACA, KCNN2, TIMM23, SLC1A4, PRF1, ATP6V1E1,
SLC16A5, KCNQ1, KCNT1, GABRD, BSND, COX6B1, TTYH1, SLC11A1, ABCA9, ACACB, SLC4A2, ABCC12, PLAT, SLC66A1, ATP5F1E, P2RX3, CACNB2, KCNH5, MT-ATP8, ARV1, SLC6A16, PIEZO2, ATP4B, ANO1, ATP6AP1L,
GABRQ, NUP35, SLC34A1, GJA3, KCNJ15, SLC6A11, SCN1B, KCNAB2, ANO10, GLRA2, CYCS, COX11, SLC15A4, KCNG1, SPNS2, ABCB7, SLC2A4, ATP2A2, SLC1A6, TRPA1, SLC45A3, SLC33A2, ATP6V0D2, SLC12A7, ABCA13,
SLC2A11, SLC13A3, GAR1, TPTE2, KCNJ10, COX7C, SLC30A5, FXYD4, YWHAE, SLC9A5, CPT2, GABRG2, SLC30A1, SLC15A5, SLC18A3, COX7B2, NUP88, KCNH6, GRIK5, SLC25A31, SLC6A18, SLC44A5, SLC43A1, CLCN7, SCN10A,
SLC25A10, SCNN1B, SLC27A1, PRKAG2, SLC12A2, HCN2, KCNG3, KCNA4, PANX3, SLC26A7, ASIC5, SLC17A8, GRIA3, SLC36A3, SLC22A5, SLC25A6, ATP2C1, SLC30A2, SLC26A3, SLC12A5, CLCNKA, TRPM8, SLC7A14, GRIN1, SLC5A6,
HTR3A, P2RX5, GCK, SLC23A1, UBB, PEX2, ABCA3, CACNB4, GJA1, KCNJ4, UNC79, NDUFA13, ATP6V1B1, MFSD8, SLC26A5, KCNH3, SLC16A8, TRPC6, SLC24A2, AOC1, BEST3, CLIC4, NUP133, SLC60A2, UQCRFS1,
ATP5MG, HTR3E, NUP155, SLC39A14, SLC20A2, ANO5, ABCA7, SLC12A6, DMAC2L, CATSPER2, AQP6, PAM16, SLC38A5, MCOLN3, CPT1A, HK2, KCNK13, CCS, SLC35D1, CHRND, SLC17A3, SLC25A21, HMOX2, KCNMB2, SLC17A5,
SLC39A13, TSC22D3, SLC7A5, PEX19, SLC9A3, PKD2, CACNA1A, SEH1L, SLC25A15, GRIA4, KCNA6, SLC9A1, SCN4B, HTR3B, KCNIP3, SLC27A4, SLC47A2, BAK1, GJB3, P2RX4, KCNIP4, P2RX7, SLC12A1, ATP5PO, CACNG2,
KCNK1, CHRNA2, SAMM50, P2RX1, CYP7A1, PDZD11, ATP8A1, ITPR2, SLC22A8, SLC12A8, ANO3, NUP85, MICU1, SLC13A5, TTYH3, PEX5L, FXYD1, TFRC, HMOX1, ITGAV, SLC24A4, GABRP, SLC38A11, SLC4A3, TBCD,
SLC30A3, CACNA1G, SLC2A3, SLC25A45, CDC50A, NUP188, SLC22A9, CRABP2, ABCA12, SLC38A8, SLC9B2, SLC5A1, SLC36A1, RAB11A, SLC38A1, SLC22A13, SLC9D1, FLVCR2, SLC25A25, COX6A1, CPT1B, COA6, SLC9A9, SLC47A1, GABRG3,
ATOX1, SLC2A9, SLC25A37, SLC35A1, COX7A2, RYR1, TMEM266, SLC3A1, CACNG4, CASQ2, KCNK9, TRAPPC10, BEST4, PDE2A, TRPV2, ANO8, CNGA2, GJC2, SLC16A4, SLC41A2, SLC11A2, ZACN, CHRNA1, SLC6A14, CLIC1,
KCNC3, SLC12A9, TRPC4, ATP6V1A, MS4A12, SLC1A7, HVCN1, SLC67A2, ABCC3, SLC2A14, HEPH, NNT, PEX5, ABCG2, NUP98, ABCB9, ALB, TRPV5, PKD2L1, HK3, KCNJ16, KCNK3, SLC15A3, KCNK4, SLC41A3,
MFSD1, GABRG1, GLRB, CACNB1, GRIN2C, SLC25A42, ATP6V1F, KCNJ8, TIMM17B, CUL5, CACNA1S, SLC30A8, KCNH7, SLC25A26, COX6A2, TRPC3, TRPM5, SEC63, TRPM6, SFXN5, ATP6V1G3, ATP1A1, SLC67A1, KCNJ2, TIMM17A,
GRIN2A, SCN11A, GABRA6, ATP1A3, PANX2, SLC8A2, SLC4A9, POM121, SLC36A2, UBC, SLC38A7, ADCY5, PKD1L3, ABCB10, ATP5MF, ATP10D, SLC16A11, SLC31A2, SLC46A1, SLC16A3, SLC37A2, PEX12, PRKAR2A, FABP6, SLC6A19,
SCN2B, KCNA1, MT-CYB, KCNH8, SLC39A1, KCNA7, ABCC6, HK1, UBA52, SLC13A1, KCNJ13, UQCR10, CATSPER4, KCNMB1, RHCG, MCOLN2, TRPV1, GCKR, KCNG4, SLC2A1, SLC19A2, TRPM1, SLC1A5, ABCA5, SLC18A2,
RPS27A, KCNJ3, GPM6A, CHRNA10, SLC44A1, KCNA10, GABRA5, SLC38A6, TRPC5, SLC38A9, ABCG1, S100A6, GJC1, SLC7A7, ATP5F1A, FXYD3, NUP210, CALHM2, SLC28A2, ATP8B1, COX5A, TUBB2B, RAF1, SLC15A1, SLC29A1,
CFTR, ADCY8, ASIC1, SFXN4, SLC7A11, KCNC1, COX4I1, SLC4A1, TMEM63C, ATP11C, SLC25A19, COX8A, TAP1, SLC3A2, FTH1, SLC71A2, SLC17A7, ATP1A2, ABCB1, KCNK5, TPTE, SLC4A11, COXFA4, AQP11, PRKAA2,
PSEN1, SLC22A1, KCNE3, SLC25A44, COX7B, SLC6A9, SLC37A4, KCNJ11, SCN1A, GABRR3, HCN4, ATP6V0B, ATP6V1E2, FTL, SLC16A1, TUBB6, RXRA, ABCC8, MAL, SLC8A3, TPR, SLC39A2, NUP42, AQP5, SLC22A24,
ABCA4, CYB5A, SLC6A1, CACNG7, SLC17A9, JPH2, ANXA6, SLC35A3, TRPC7, CLCA1, ATP6V1B2, SLC12A4, SLC38A3, TOMM40L, PEX14, TIMM10, NUP160, RHAG, ABCG4, SLCO1B1, GRID2, GABRB2, STEAP1, TMEM37, LCN2,
GJB2, ATP5MC3, PEX3, TCIRG1, RARB, KCNK18, PRKAR1A, PKD1L1, ABCC5, NALCN, GABRB3, SLCO3A1, ATP2C2, PIEZO1, CALHM6, SLC16A2, AZGP1, ANO9, LONP2, SLC9C1, SLC30A4, ATP5MC1, CNGB3, SLC26A2, MTMR6,
ZP3, SFXN2, TIMM44, CLCN6, IL1RAPL1, SLC15A2, CACFD1, GABRR2, KCNG2, TRPV3, KCND1, SLC39A10, KCNA3, GJA5, TRPM7, FXYD2, ACACA, SLC46A3, PKDREJ, SLC22A16, SLC39A7, KCNT2, KCNMB3, SLC5A11, SLC30A10,
SLC10A4, SLC35A2, SLC9A2, SLC6A2, GLRA4, KCNS2, SLC25A1, TIMM22, ATP6V0E1, FKBP1B, SLC2A10, ATP5PD, CETP, ARHGEF9, ATP6V0A4, ATP5F1C, RTN2, AKT2, GLRA1, BEST1, APOA1, SLC6A7, SLC13A4, KCNE2, SLC25A43,
CP, CACNA2D3, KCNJ14, FLVCR1, SLC29A2, CACNA2D1, GABRA1, TPCN1, SLC22A3, SLC39A9, ATP6V0D1, KCNN1, ATP2B3, RASA3, SLC5A8, CALHM5, STOML2, PRKAR1B, KCNN3, SLC26A11, SLC37A3, PEX6, SLC18A1, KCNK2, CLCNKB,
GRIA2, ATP5ME, SLC9A4, PLG, KCNQ3, CNGA4, AQP4, CHRNG, SLC30A7, CLCA2, SLC39A4, SLC46A2, SLC71A1, ATP2B2, MT-CO2, SLC16A9, SLC7A13, SLC31A1, SLC23A3, SLC12A3, SEC61G, CACNG5, GRM7, SLC22A12, SLC4A10,
COX6B2, CLCA4, NUP107, SLC22A10, NUP93, KCND2, ABCB5, SLC5A9, PRKAB2, MPC2, RXRG, CACNA2D2, DNLZ, KCNA2, SLC22A14, CACNA1H, SLC25A47, SLC25A3, CHRNA4, SLC16A12, ATP6V1H, ABCC1, NUP37, NUP62, CALHM3,
KCNV1, CHRNB1, ATP1B3, SLC60A1, SVOP, UQCRH, TOMM7, ADCY7, CACNA1I, AVP, ADCY6, SLC5A12, SLC26A1, SLC5A10, GJA10, TMC1, GJD3, SLC24A3, SLC24A1, SLC22A7, KCNAB1, SLC16A14, GRIK1, SLC44A3, SLC33A1,
KCNJ1, NUP50, SLC9A6, HCN3, TRPM3, CLIC5, CATSPER1, SLCO1A2, KCNN4, SLC25A4, ATP2B4, SLC39A12, SLC24A5, SLC7A8, SLC25A18, SLC29A4, TRPM2, SLC26A10P, SLC6A5, PKD2L2, STRA6, SLC14A2, SLC9C2, MFSD2A, GRIN2B,
KCNS1, SV2C, ATP6V1C2, SLC2A7, SLC10A2, SLC26A4, KCNIP2, TUBB4A, GLRA3, SLC22A17, HTR3D, TOMM40, SLC35D2, G6PC1, GRIA1, ABCB8, ASIC3, GABRB1, FXYD5, KCNE4, UQCRC1, CNGA1, SLCO4C1, CHRNA3, ABCC11,
VPS9D1, GRIK4, ANKH, P2RX6, ABCA2, NUP205, SLCO2A1, OPRM1, SLC10A5, TMC2, SCNN1A, CLCN5, SLC22A20P, SLC30A9, KCNE5, RAB8B, ATP5PB, MPC1, SLC49A3, ATP11B, CNGA3, ASIC2, AAAS, CACNA1B, CHRFAM7A,
SLC16A13, CERK, GRIN3A, SVOPL, ATP12A, SLC25A17, CLCN2, ABCA6, APOL1, BEST2, RAB11FIP2, SLCO1B3, SLC25A24, VDAC2, SLC34A3, VDAC3, COX8C, ABCB11, GABRA4, ATP2B1, GJD2, STIM2, SLC22A25, ADCY4, CATSPER3,
TRPV6, ATP6V1G1, CDH17, SLC34A2, SLCO4A1, KCNIP1, KCNF1, CHRNA5, KCNV2, CACNG3, ABCD3, ABCA8, TIMM21, SLC14A1, TRPC1, SLC39A8, SLC1A2, KCNH4, SLC6A8, SCN9A, COX5B, HPN, KCND3, CACNA2D4, PEX10,
ATP5F1D, SRP54, GAS6, ABCD2, ABCC2, KCNB1, AVPR2, SLC39A11, SLC35A5, SLC25A23, SLC35B3, CLCN4, GABRA2, SCN3A, GPR155, CNGB1, EBP, BCL2, SLC2A2, SLC1A1, ATP10A, ATP6AP1, SLC28A3, SHROOM2, SLC10A1,
SLCO1C1, KCNA5, PRKAR2B, SLC6A4, SLC30A6, LOXHD1, GRIN2D, SLC8B1, SLC22A15, CHRNB3, TPCN2, SLC2A12, SLC22A11, SLC6A13, GABRE, MIP, SLC6A15, SLC36A4, EDN1, SGK2, SFXN1, HSP90AA1, UQCRQ, ORAI1, KCNJ5,
AOC3, COX10, TMEM38B, TSPAN1, CYP7B1, ABCC9, SLC9A7, SLC2A13, RHBG, KCNB2, ATP8B2, COX7A2L, KCNS3, SLC6A17, NUP58, UNC80, NMUR2, TRDN, SLC7A4, SLC4A7, SLC6A3, TRPM4, SLC19A3, APOB, SLC27A6,
SLC5A7, SLC39A6, MT-CO1, SLC26A8, CACNA1C, ANO4, SLC22A4, SURF1, SLC32A1, SV2B, ATP6V0C, ITPR1, PKD1, PEX26, NUP214, GPIHBP1, SLC35B4, HSPA4, RHD, CLCN1, ATP1A4, SLC17A2, RHCE, SLC1A3, SV2A,
EDNRB, ABCC10, G6PC2, ABCB4, SLC35B2, SLC22A2, SLC17A4, SLC4A5, FXYD7, SLC6A12, TUBB4B, SLC2A5, ANO2, OCA2, PEX16, CASQ1, GABRR1, REST, CHRNA9, WWP1, ANO7, TUBB1, ABCD4, SLC35B1, KCNK7,
PRKACG, SCN5A, SGK1, KCNC2, NUP54, ABCC4, VDAC1, AQP7, ABCD1, SLC41A1, RXRB, PCYOX1, ADCY2, SCNN1G, SCARA5, TOMM22, KCNU1, KCNMB4, ABCA10, SLC10A7, ABCA1, SLC25A5, COX6C, KCNK16, AQP3,
SLC25A40, KCNH1, AQP1, SLC4A8, FKBP1A, CYBRD1, TF, NEDD4L, ABCG5, ADCY1, SCNN1D, SLC25A48, ABCG8, CACNG8, SLC26A6, SLC25A36, LCN1, SLC20A1, CALHM4, SLC16A10, SLC38A2, COX7A1, SLC39A3, KCNQ5, SLC13A2,
SLC40A1, SLC38A4, ADCY9, SPNS3, KCNQ4, CACNA1E, CSF2, SLC26A9, CLIC3, COX15, CHRNB4, CLCC1

Gene list: transmembrane transport
The process in which a solute is transported from one side of a membrane to the other. (Gene Ontology, GO_0055085)
Link: http://amigo.geneontology.org/amigo/term/GO:0055085
